ETV2 (ETS variant transcription factor 2) (part 1 of 2)
Homo sapiens, TFLink, small- and large-scale evidence

Targets (6084):
RSRP1, MTHFS, SLC25A30, SLC25A20, DLG4, GPATCH2, RHOQ, AGO1, PINX1, ASB2, PRAG1, ZNF668, F7, HEBP2, SMIM1, MAK, SH3PXD2A, SAMM50, FBXO31, MFSD11, TMOD3, RBAK-RBAKDN, PTK6, ZNF740, ASB13,
ZNG1E, KCNH2, PLAC1, BRK1, NAA50, ASS1, CDC42SE2, SPATA7, ZNF213, SCAP, MOGAT2, AIRIM, ST7L, CHMP4C, SPRED2, ACSL5, VWCE, NR2C2, GATB, RETREG1, EID2B, SLX4IP, ERGIC3, POLDIP2, PCSK7,
PALS1, MBTPS1, TPRG1, C1orf21, FBXO42, SMIM35, PRDX5, PRR13, KAT2A, TARS1, BRIP1, ADARB2, ELOB, NIPAL3, CSE1L, SLC25A42, ZBTB40, IPMK, GPATCH11, PXMP2, ENPP1, RIPOR1, DIPK2A, NDUFB4, EEIG2,
MCM6, RTN2, GRK4, LHX4, CEBPB, TBP, SNRNP70, KIFAP3, CCDC93, ZBTB38, TCTN3, TMEM179B, POLE, PRSS23, KIFC2, STX18, LMF2, TIA1, PDCD6, G2E3, USP37, GNPAT, SNX9, UACA, SIRT1,
OSBPL5, SLC50A1, RBM12B, CDKL1, APOC3, PIAS4, PRPSAP2, SERF2, EARS2, NAT10, PLOD3, SLC47A1, MADCAM1, TOP1MT, RAI1, ARMH1, C14orf93, NPAT, ORAI1, SIRT7, SLC25A51, SH3TC1, TNFRSF13C, ACACA, FAM24B,
ZDHHC5, ARHGEF39, PRDM11, PIGF, MACF1, FBXO5, DMKN, DRC10, ZNF875, OTOP2, ZNF438, PIGV, PUM1, DMAC2L, TCAP, MYO5B, GRPEL1, GALNT18, RELA, SMCR8, WDR13, ADAM29, ARID4B, PLXNA1, C2CD3,
MINDY1, MAPKAPK3, ZNF189, CPNE9, HERC4, FASTKD3, CRNKL1, PLAGL2, CADPS2, ADARB1, C11orf71, NPHP3, TTC12, DGKA, OSBPL8, ZNF57, UBE2I, HERC5, KLLN, COPZ1, ERMARD, REEP4, SLC35F5, PCBD2, RENBP,
LIPT2, ACTR1A, EPB41L2, GIPC2, NCOA4, MEGF8, PLOD1, TENT5B, MED12L, MKRN1, MARK3, HECW1, LOC645967, COX7C, CDC25C, MDFIC, MLXIP, ZNF83, SPA17, RAB1B, ZNF606, COX5A, THAP9, TAF9, TBKBP1,
CCDC83, DCUN1D4, TMEM120B, MCM2, HPS4, RASGRF1, FAM162A, YDJC, NDUFA10, CIZ1, PDGFB, SLCO4A1, MUC6, RNF167, TJP2, C1orf226, NDUFA2, SIPA1L3, SDHD, SACK1E, DNMT1, ARHGAP1, MIGA1, NAV2, KCTD5,
CARS2, NINJ2, ZNF296, SLC45A4, DIAPH1, GNS, VWA8, SEC24B, TSSK3, RAN, DENND2D, DKK3, ROM1, ACAT1, PTPDC1, UPK3B, ZNF44, ARG2, TRIM25, ARID1A, AGMAT, BLM, DPF3, FOXA1, PIKFYVE,
PER2, KLK6, NFKBIA, GPR146, PITPNM3, INPP5A, BUB1B, EML1, CBX5, CNIH1, GNAQ, CRYBA2, GADD45A, MBLAC1, ARID5B, DHX32, IFI27, FBF1, KBTBD4, VPS35L, CFAP221, SLC25A29, TCEA3, BRINP2, TEDC2,
FMR1, KRR1, VAPB, FAU, DCXR, LAMP1, NUDT19, BOLL, LIMD2, SRSF4, TOR1AIP1, SARAF, OVGP1, RNF150, EFCAB11, MCM9, SLC22A8, SLC20A2, FMN1, MAPKAPK5, CDC27, KLK8, EIF4H, CDC23, EDN2,
ASDURF, FNIP2, MSMB, MRPL37, TFF1, AAGAB, IRF2, UPK3A, AKIP1, SUPT3H, BFAR, RAPGEFL1, CCDC74A, SRPK2, ZC3H12A, TEX22, KRT8, NPR3, STRN, KIN, DIRAS2, MARCHF10, GREB1L, FAM193A, RPL30,
L2HGDH, SETD5, ZKSCAN2, RPUSD1, RNH1, CPEB3, MROH1, PPP2R5E, DHDDS, ANKRD16, SEPTIN2, DDX47, SGMS2, ARL2BP, HIF1A, ACAP2, PSKH2, MID1, NRBP1, XRCC4, MAP3K2, ZNF140, BPGM, HSPA4L, RAB40C,
MUCL1, UBE2W, RIDA, MCM3, OXA1L, SNX10, MET, CTR9, SRSF6, IQGAP2, CDC42EP2, TRAK2, UBR4, SUCO, CHKB-CPT1B, CST5, SIRAL2, SLC22A5, TMEM44, TRAF3, HBA1, PYROXD2, SNRK, WRAP73, BUB3,
CISD2, STK24, TBC1D22A, BRPF3, SYNJ2BP, TMEM131, EMSY, POU6F1, ADGRG6, UTP20, ICE1, LIMA1, OTUD5, RAI14, TMEM38B, GPX4, PLCD3, AVL9, ITGB2, RBM38, TMEM116, TMEM62, IGHE, TBC1D14, KIF3A,
EHD2, SDK2, CDC6, SGTA, PPP2CB, TMEM129, HEATR5A, IDH1, SLC49A4, SIDT2, EPAS1, FAM229A, LETM1, DCP2, PROSER3, THBS2, TMEM126A, TFG, TMPRSS3, CANT1, CHD3, SLC17A9, YIF1B, HIP1, CDKL2,
SCMH1, DPAGT1, CHMP2B, COX6C, GRHL1, FUT8, COX15, ZNF444, RTN3, WDR20, DIP2C, AKAP7, LDHD, MINDY4, SDHAF4, NFX1, CSTPP1, SF3A2, ATP5MC3, RNASEH1, CLIC4, ZNF180, MGP, ZNF302, FAM216A,
SMAD3, MPP2, RECQL4, NSMAF, CLK4, JMJD1C, KIAA1671, THOC7, PVR, MUS81, MTFR1L, FBXL6, SH3BGR, CYP51A1, ADAMTS17, KIF22, MLLT3, SPAG17, MORN5, NDUFAF8, MATCAP2, PTPN23, BCAR3, TNIP1, CCDC90B,
ZNF284, DOP1B, MX1, UQCR10, LDLRAD4, GINS2, NOC3L, ERI3, STPG1, RTL5, BRI3, ACADVL, EEF1A2, RHOA, DNAJC25, NFIC, RNF139, EME2, TUBA1A, SPHK2, NOP16, NCALD, TMEM14A, MEF2B, RBM18,
ZFPL1, ABHD13, ZNF185, GALNT1, MIOS, ZWINT, AMACR, ZNF846, CDHR5, HNRNPD, IL20, RGS6, ZFYVE26, XPA, RRP1, CRK, SEC24A, ANO1, NRG4, GRB2, FYN, GPR137, ZHX2, FSD1L, IGHD3-3,
VPS4B, ZNF696, H2AZ2, LTK, TECPR1, C1orf174, SLC35A2, CHURC1-FNTB, ZBTB49, PAPOLA, THBD, EML6, CDCA3, TACO1, TEPSIN, NRXN3, ATP2B2, FAM220A, CCDC127, SUPT4H1, GSDMA, ASCC2, PDCL, NECTIN1, SPATA4,
SMARCD1, KATNA1, AFAP1L2, R3HDM1, RPS6KA4, RNF168, PLA2G15, ZNF621, ZFP62, PSMD8, MIER1, FADD, CHST12, CSPP1, PPP2R3A, PPP2R5C, EMX1, SUMF2, INPP4B, ATP7B, PDF, SDC4, MIA2, PDCD5, CFDP1,
FAM120B, ZNF592, H3-3A, TCEA2, SLC38A6, YWHAB, TANK, LGALS4, C9orf152, ANKRD29, DORIP1, RAP2C, NR1D1, TINF2, KANSL1, SLC44A2, ZXDC, UBE2T, NRBF2, PTTG1, COLGALT1, TCF7, ATP5PF, PCMTD2, FAM219A,
SEC11A, EXOC4, UVRAG, MYPOP, COX7A2L, OTUD1, GRHL2, FRAS1, SNX8, TRPC6, MPHOSPH10, HSPA14, DENND1C, CCDC196, MKRN2, MIDN, DHX35, TPM2, NCOA1, MICU1, CEBPA, TMEM9, RCN2, KCTD17, LSM1,
FCF1, WDR6, ANKEF1, KIF2C, LRRC45, MPG, UBL7, GNG5, CALCOCO2, IL4R, NGEF, TTC32, PSMD7, ELANE, TMCC2, AFMID, IDUA, COL9A1, B4GALNT2, XRN2, CFAP276, PAQR5, DEF8, VASP, BCL9L,
NBPF12, ZHX1-C8orf76, KANK2, HNRNPM, SAXO6, WASL, ARSD, NDUFA3, MLLT6, ACHE, LGALS3BP, LGALS1, CDH24, SLC68A1, ABCA3, AGT, ACP5, C1orf162, MRPL57, ELAPOR1, NUS1, HS6ST2, SLA, MAD2L1, C1orf35,
ZNF703, ANAPC1, PTEN, LUC7L2, SLC5A9, TSACC, MEST, DNASE1L2, TRIB3, LARP7, TEC, IGLV2-33, IDNK, STC2, VPS51, PPP2CA, CDC14B, ABCC10, SACM1L, HNRNPC, MAP3K20, TAT, TMEM120A, FKBP14, DUSP22,
GNMT, MRPL24, CRIPT, MMP26, FES, CDC42BPG, DRAXIN, MSI2, MGRN1, CDC123, PSMC4, CRTAP, ARMC2, PLCXD1, MTCH1, USP32, KAT8, HELQ, RAD9B, LEO1, PFDN1, TMEM132A, TIMMDC1, INTS5, DACT3,
SLC10A3, TOP2A, SYNJ2BP-COX16, IFNAR1, TP53INP2, LLGL2, ZNF358, PHACTR4, GGPS1, PRPSAP1, PGBD3, GBA1, SLC24A1, MTM1, PSMC5, ASPH, FAM86C1P, CASP2, CENPA, VASN, USP1, TTC33, PHKA2, XPO7, REPIN1,
AHNAK, LAPTM4A, TRIP6, TBC1D16, MBOAT1, PEX11G, YWHAZ, WDR35, UBE4A, CCNYL1, RAB37, NME3, USF2, CLCN7, NUDT8, ZMYND8, MTMR4, PPP1R15B, UBE2B, HOXC13, DNAJA1, OST4, SEC23IP, SLC38A12, WNT5B,
HBS1L, FAM25G, DNAJB4, DDX10, RPL3, MLF1, RANBP3, ASXL2, DNAJC1, IL1RN, KREMEN1, LYNX1, ADSS2, TIMM44, TP53BP1, LMBR1, CBFA2T3, NDUFA6, RERG, NELFCD, SPCS2, ADD1, MYL6, APRT, COX19,
LRWD1, CIT, KPNA4, LIN37, TBC1D12, PRSS27, RO60, ANKRD1, CAAP1, NFATC4, TNS2, TFB2M, CYTH1, NR3C2, ITFG2, ING5, PARN, QARS1, C1orf122, C1orf56, MIEF1, SYCE3, TULP3, SF3B1, PARK7,
SLC35B4, MAN2A2, BRD3OS, PABPN1, SEMA4D, ZNF84, CENPH, USP46, DLG5, KIF12, PHAX, NUDT16L1, YIF1A, SCAPER, ANOS1, S100A7, UTRN, FANK1, DUSP9, TMEM229B, SSNA1, FAIM, CNBD2, SYPL1, DCUN1D5,
BOLA3, WDSUB1, CTXN1, KIZ, CD276, DDX17, LSM10, RNF152, NFATC3, TRMT9B, VIM, PI4KA, RP1, MYCBP2, PSMA3, STXBP1, TMEM106B, ANKRD40CL, DLL1, GLDN, CKMT2, GEMIN2, ANO4, C19orf48P, RNF166,
ATP6V0E1, TTC27, TTF2, AMFR, UBE2E3, MRC2, MYOT, PLEKHA7, KEAP1, TRAPPC1, MALT1, PTBP2, KCTD6, FAM177A1, ARL5B, AARS2, TALDO1, STIM2, MSRB2, ZNF217, CKLF, AGPAT2, CPSF3, CCR3, NCAPG2,
MTHFR, LRP2BP, USPL1, PSMA6, ANKRD13A, LYAR, RILP, MYORG, IBTK, TATDN1, ZNF337, HSPA4, ZC3H8, GSTP1, BIRC7, ANKRD52, ORC6, PAFAH1B1, PPP1R12B, PLXNB1, RAB10, TMTC3, ESR1, APBB2, DHODH,
SLC25A36, C21orf58, CD82, LNPEP, PITPNM1, ELAC2, ADCY7, RAB11A, DCAF1, ZZEF1, SLC16A5, WDR89, CDCA5, PPP1R16A, SERPINB9, NELFB, DR1, PIERCE2, KCTD2, VILL, CYBC1, KIAA0930, ZNF766, ADAM8, CIC,
IGFBP2, IFT140, SECISBP2L, PDIA4, RNF19B, SLC35A4, GATD3B, ZNF805, MAD1L1, SSTR5, HNRNPA0, PLBD2, PPL, SPACA9, PQBP1, ZNF70, MRPL10, GPRIN2, FAM25A, FANCI, RNF43, LSM7, RBM23, OAZ2, NDE1,
ZBTB37, VAMP3, DUSP8, HAUS3, TMEM70, CD99L2, STRN4, CLASP2, PRKD1, PUM2, MOB4, MAN1B1, ASF1A, FIZ1, NCEH1, NBEAL1, ZNF414, SLC8A3, ASH1L, ACTR10, CDK18, CCHCR1, EIF3A, ESPNL, CDH3,
SULT1A2, CA12, VRTN, FDPS, ENTPD6, NADK, GPANK1, FUBP1, RPAIN, LMBR1L, AP1S1, IGSF11, PROP1, ZMIZ2, HNRNPA1, CISH, FAM184A, CLTA, SPICE1, UGT1A6, SYT8, EDA2R, ADIPOR2, HLA-F, SIPA1,
YOD1, TBX2, C1orf50, PDLIM3, RAC1, CLCN5, TAF1B, C4orf36, RPS3A, CYP1A1, MED29, MLEC, ZNF782, DTX3L, GLTP, ULK3, ANKRD12, RTF1, FSTL3, MRPL22, CYP4F22, PCGF5, ANXA6, GTF2I, ZC2HC1C,
RAD9A, UXS1, KDM4D, YAP1, SYDE2, CKAP2L, ELOF1, NUP188, HMGB3, CC2D1A, RFK, EXOC3L4, BCL2, RRP12, PPOX, GK5, PLD6, CTRB1, MINDY2, FBXL9P, DENND1B, CCDC88C, NUP43, FLII, SERTAD1,
SLC35B2, OGFOD2, SUN1, BAIAP2L1, C9orf78, AP1AR, KCNQ5, FKTN, SLC38A2, RB1CC1, SUSD2, TRIM23, ANAPC2, NUP205, ALDOA, TRIP11, TINAGL1, PLEK2, BAG4, EVX2, B3GNT4, SAP30BP, OXSR1, ADCK1, RSL1D1,
TSR3, ESRP1, CEP15, PPP1R13L, DUXB, NRP1, CENPU, SPTBN4, PLEKHO2, HABP4, STYK1, DNAJC16, DUSP11, ATG16L1, LMNB1, XXYLT1, TANC2, RIOK3, UBA52, ERRFI1, RNGTT, CCAR2, SEC23A, COPS7A, BABAM2,
NSMCE2, MARVELD3, GAN, PNKD, ITPKB, NUP85, CBL, ACP3, TBC1D1, SEC31A, TCHHL1, TRPC4AP, FAM3B, HMGCS1, CD151, DERL2, ARAP3, SLC6A14, TMEM183A, RBM19, RBFOX2, DNAAF6, PRKAG2, LMF1, NUTF2,
HACL1, CHMP3, ADRM1, PCCA, PAXX, TP53I3, PTER, SPR, ANXA4, PIK3R3, SHPRH, TRIM47, ZNF281, CA13, KCNF1, IGFLR1, SART1, OPA3, PRKAR2B, ZNF664, MYB, SREBF2, ADCK2, SERINC4, SIRT6,
GDPGP1, HSPG2, BANP, DHX8, CHPT1, PRRC1, ANKMY2, CLIC3, LYSMD3, USH1G, FKBP15, DOCK9, BCAR1, TNS1, PALM, PATJ, COQ5, SLIT3, CHST15, FBH1, ATP6AP1, LTBP4, MYO9B, UGT2B15, TOMM5,
CST3, TPD52, IBA57, ZNF3, XPOT, RARS2, CGRRF1, PDSS1, ZNF483, KCTD11, IL6ST, GINS1, WDR87, ESF1, EIPR1, TRAF2, CA5B, MYBBP1A, SCYL3, ERP27, SPSB1, ADGRG7, DKKL1, POLR2D, DTL,
ZNF8, SNRNP25, PHPT1, HDHD5, APEX1, JADE1, MUC5B, UFSP1, TMEM253, VPS18, BRD8, PCOLCE, TSC22D3, PDCD2L, ENTPD2, BDKRB2, FSTL4, JAG1, DNPEP, SPG11, PCYT2, SOD2, PPP4R1, STARD5, XTBD1,
SLC38A11, CLCN3, TMT1B, PDE6A, GRK6, DLG2, NAA15, C9orf85, PREB, GMFG, DNAJB2, INPP5B, CEACAM7, PROM2, YTHDF1, AFAP1, EXOSC9, RMC1, ACTB, POLR3H, KNDC1, STARD4, SURF2, CMC1, RAD17,
TACC3, COQ8B, SNRPD3, BAIAP3, PTGER1, EIF2D, KDM6A, SHLD2, BRME1, DNAAF4, GMFB, EIF2B3, ZNF181, TAF5, DLC1, PTGES, DENND2C, THAP5, CCDC9, LAMTOR5, ZNF211, NDUFC2-KCTD14, COG1, PMS1, SF3B2,
CHLSN, VKORC1, CAP1, BAZ1A, KRT18, ETNK2, STK11IP, ZNF32, DAXX, ZNF669, VAMP7, CALHM3, ZNF555, AREL1, TCEANC2, S100A7A, LCN8, KCNK1, TFF2, TMEM242, FYTTD1, ZNF366, CORO2A, NUDCD3, CEMIP2,
NXF1, KMT2C, PRR14L, ZFAND2B, EIF3K, INAVA, SFXN3, ATP6V1F, STN1, DNM1L, DRG1, PRPF6, ATAD2, ATF3, BHLHE40, GPT, CFAP251, KRT19, PAG1, TDRD7, SENP5, CASK, SULT1A1, SPINT1, RASGRP2,
RPL15, CENPBD1P, IL17RC, CYP4F3, TSLIG1, ZNF461, EFHC1, APP, ZNF524, ZNF674, CSNK1D, RUBCN, MCCC1, CFAP96, FA2H, PABPC4L, BLOC1S2, ARFIP1, TBX6, RAPGEF5, ETFBKMT, MTRR, CASKIN2, CXXC1, PDXDC1,
B3GALT4, HOOK1, SEMA3B, DSTN, MFSD8, PIP4P1, ATP5MG, TEN1, KRT4, SUV39H2, NOTCH1, RFX2, EMC6, ST13, SPRTN, FAM3C, THAP6, PHF1, SLC35B3, UNC13D, MIB2, SPACA4, LTBP1, WDR31, GNB5,
NIPSNAP3A, ZNF16, G3BP1, TCF19, RAB3IL1, WIPI1, AHNAK2, REEP3, CYP4F8, ZC3H11A, NAA10, ZNF778, BCL2L2, CASP3, PRICKLE4, MEF2A, ELF4, GFAP, TRIM59, KANSL1L, POU2F1, ISCU, MRM2, BDKRB1, RBAK,
APAF1, COMMD4, CCNP, DCPH1, RPS8, ISG15, ZNF248, RFC1, DNAAF8, PPP2R2D, GAK, TFF3, ENO1, CRY2, NUDT4, ZNF746, ABCD3, MFAP3L, CREBRF, OTULIN, MIMS1, MARF1, EHBP1L1, SAFB, NCCRP1,
SFMBT2, FOXO4, ZNF335, NRDE2, PTPRH, UQCRQ, TFRC, TOLLIP, TMEM102, COXFA4L2, TRA2A, RTEL1-TNFRSF6B, FRS3, KCTD13, FGFR1OP2, COPS5, H4C1, ABCB9, STARD10, ZNF221, TMEM60, PFKFB4, SLC15A3, NANS, ARNT,
GTF2IRD1, CYFIP1, GTF3C2, ANKRD27, SPMAP2, BCL10, SORT1, ESRP2, CMTM4, PLK4, BCAT2, DPH3, VMP1, SETDB2, FAM227A, TAF1C, NHSL1, PPP1R21, PRDM2, MRPS18B, POLR1G, TWNK, SEC14L4, SLC22A31, MRPS16,
ZFAND2A, ZNF845, TPD52L1, PSMA4, NR2C1, SETD6, SLC6A12, GATA2, DMTF1, TERF2IP, ZC3H6, RAB30, RMDN1, PTBP1, DYNLT4, ZNF749, FAM185A, TRIM26, BMPER, JADE2, RFC2, GNAS, IQGAP3, DLX1, SMAD5,
FAM222B, RPS14, ARF4, TTC23, SLC25A40, COMMD3-BMI1, UQCRB, SLC37A3, EEF1G, TMEM59, TYW1, MTA1, BRWD1, EPRS1, SCAMP1, ELP5, SP3, SCARB1, PI4KB, PRIM1, PHB1, FOXS1, USP35, CENPQ, CORO1A,
TRIM36, TESK1, ZBTB4, ZNF2, TRIM32, ADAM10, DCBLD1, NQO1, PCMTD1, ARPC1A, EIF2B1, ATXN7L3B, ASAP1, WDR70, ADGRG1, RNF183, CEP290, RDH10, IL32, SPOCK2, ST3GAL2, ALDH4A1, RHBDF2, GDF9, SNTA1,
MTCP1, TMEM51, GRAMD1A, AMT, XKRX, TMEM219, EIF4A1, ANKAR, PAK6, LEPR, TYW2, FRY, EYA1, ZNF169, GNPDA1, ZNF287, DNAJB6, ULK1, LYSMD1, CHPF, DBNL, EAPP, TMEM184B, SLC12A6, CTNNBL1,
TMEM231, SBK2, OXNAD1, TMBIM6, GPI, DHRS2, TM2D3, PPARD, PKIB, STAM, DUS1L, GRIPAP1, G3BP2, MRAS, ZFP90, ZNF420, PCF11, ZHX1, PTBP3, RASL11A, AGFG2, TMEM238L, PPP1R9B, STXBP3, TARS3,
STEAP3, USP53, SNAPC3, XRCC6, PCDH7, PPIL4, SLC29A1, AMZ2, SNX3, GARS1, ITPRID2, KYAT1, TECPR2, ZNF771, TRAPPC14, MSH5, PITX2, KIAA1217, SCAI, TEAD3, HEATR5B, LOC400499, MRPL17, SAR1B, PAPLN,
KPNA7, PSTK, PPP1R3C, ST6GALNAC2, YPEL1, PDZK1, FN1, AP3S2, MELTF, STXBP5, COMMD8, CARNMT1, EMP2, VAC14, CAMSAP1, PPM1N, SND1, CDC25A, ACSL6, NUP98, SMARCC1, ABCC3, HIBADH, NEK8, XRCC5,
BEND5, ERP29, MAL2, IVL, ETFDH, TBL1X, MRPL36, CNGA3, SEPTIN5, H1-10, ZNF513, CALM3, FHIP1B, CNGA1, ZNF79, DTNBP1, SYT17, ENAH, ATP5F1C, TRADD, ZNF550, GRAMD4, FHDC1, ROBO3, SAR1A,
TMEM161B, KBTBD8, TRPM4, VNN3P, ZNF256, ZC3H13, TEF, GFOD1, ACSS3, SURF1, METTL9, ATP23, CDHR3, UBE2K, CDK4, TNFRSF18, NNAT, CENPM, GDF5, IPPK, TRIP10, TMEM14C, FBXW5, FABP6, FAM228B,
RAB35, ZNF250, RFX1, TMA16, UMODL1, NODAL, MYRF, CD83, AKT1, PPIC, UPP1, POLD3, DPF2, MIOX, PKHD1L1, RNF40, NDRG1, CLK3, PEX12, UROS, EHD1, PAPSS1, CCNL2, ACP6, PTH1R,
PCNX4, COX18, MLLT11, DYRK1B, ATIC, NBPF19, OCIAD2, ANKZF1, DNAAF5, FBXO43, TTC39B, ARAP1, SMAD4, RNF31, ANLN, BMS1, THBS1, MAOB, P3H4, OAZ3, MGAT2, PDLIM1, PTAFR, RSL24D1, NAPB,
UBE2J2, MACROD2, PRAF2, PGLYRP2, TIGAR, AZIN1, DCTD, NRP2, ELMOD2, N4BP3, ZNHIT6, FLYWCH2, BRMS1, NAT8, GALT, GDPD5, CRACR2B, GOT1, CDC42EP4, TMX1, CPSF1, LRRK1, TMEM141, UBE3C, CEP192,
TTLL8, OCEL1, SETDB1, FKBP8, PIM1, TSFM, AP2S1, MTERF3, LIMS1, MT1X, CCDC171, CYGB, POLA2, REXO2, SNX33, KLRG1, ILK, CCPG1, TRIM2, NUDT16, CEBPG, TUSC1, CGB7, RTEL1, QTGAL,
PHF20L1, POLN, SDC1, AKR1D1, GIGYF1, GABARAP, FANCD2, BRAP, ATG4B, IQANK1, SLC25A32, CFAP20DC, RAPSN, FIS1, RCBTB2, C6orf62, HSPA1A, CLBA1, SSBP4, UBA6, GSE1, TTI1, CCDC40, NINL, CPAP,
COMMD2, TMPRSS6, PLA2G4D, RAVER1, USP16, ESR2, MCOLN1, BRD9, BCKDHB, NOSTRIN, TMEM254, EXTL1, SNX31, ARHGAP17, PRRC2C, ADAT3, NPHS1, DAPK3, NFE2L2, TJP3, FASN, IRGQ, EPHA1, ELFN1, CARMIL3,
GTF3A, FSAF1, OPLAH, DET1, SLC2A3, BZW1, MPHOSPH8, UCHL3, SIK3, CNOT7, PANK4, WDR74, ZBTB11, NFASC, PROSER1, RNF41, CHCHD2, BATF, TSTD1, KLF11, PDCL3, CSRP2, SLC9A8, CLPB, HS1BP3,
KLF4, BRD1, HMCN1, B4GALT7, NEK2, PABPC4, TREX2, GMIP, PDPR, MARCHF5, CGGBP1, FGFBP2, RNF19A, SLC9A2, TEX47, FRS2, PC, GPSM3, SLCO2A1, GANC, CCNDBP1, PLPP1, ACTN1, RHPN1, UBTF,
PALB2, EPS8, PPA1, PDK3, GGT1, PAM16, CLN8, PFN1, LRRC8E, RNASEH2C, MOCS3, KCNG3, MAP1LC3B2, ENTPD5, TTC21A, SLC19A1, LARP4, IRF5, ANO8, ERN1, LSM8, BCL2L12, CELSR2, RPL36AL, RTF2,
CALCOCO1, CCDC142, SLC22A23, SLC25A19, SMG9, KMT2D, ADCY1, C2CD5, THRAP3, OTUD7B, MPC2, ADGRD1, DLEU1, CAB39L, BCKDK, TMEM105, NAT9, KLHDC7A, RPL27, ZNF511, GAA, NUP50, SERPINF1, ZNF517, MATR3,
SNAP29, PCSK4, C6orf52, POLR3GL, SLC27A5, FAAP20, NAB2, SBDS, RPL10, LTAP1, CSNK1E, SETD4, POLM, HAGH, MRPL34, RAB24, NT5DC3, TYMS, LRIG3, ZNF385A, ANKS6, WFS1, AZIN2, ALDH1A3, GCHFR,
ASB6, FXYD3, EVL, HSPA8, POM121, ZNF540, PRDM15, HSPB6, TRPV3, HNF4G, TCF25, BTBD3, EMC8, BCL7B, TRIQK, CLDN24, RPL7, GJD3, SPDL1, ABHD11, ABHD17A, CEP120, TMEM101, TEX10, FOXO6,
FANCA, SOX8, PAPOLG, UQCC2, UBE2D3, PPFIA1, SLX4, ZNF263, NDUFC2, COQ10B, PDLIM2, CNOT9, ERCC1, DBR1, INHBE, KPNA2, SIL1, UGDH, CLPTM1, SHISA5, ATP6V1A, BOP1, CHCT1, PHLDB1, RBBP8NL,
PEDS1, PSME2, ST20, MID1IP1, CLPTM1L, ISG20, ABCD4, KRT5, NDST1, RAD23A, ZNF653, TPP1, MXD1, ZDHHC20, TMEM259, PIGH, AARSD1, LRRC74B, INTS13, DYRK1A, DHX34, PCNT, YTHDF3, PLOD2, PRPF40B,
WBP4, TBCCD1, PIP5K1C, SESN1, FAM53C, TP53, NGDN, CDS2, ZHX3, GOLIM4, NCBP2AS2, LOXL3, RCHY1, CASP7, ITGA7, CLASRP, PSMD4, RBM7, MAP2K2, HOXA4, RECQL5, GTPBP6, MGAT4A, BTBD7, CDC25B,
AUTS2, GRK2, AMBP, ZCCHC4, NUBP2, SGO2, EIF2S1, TOR1AIP2, SLC28A3, SLC25A1, KAT5, PCYOX1L, LAMTOR1, FLNB, TBL1XR1, TAF13, SENP2, AOPEP, ADAMTSL5, ASB16, CBLN3, USP39, TFAP2C, MYOZ3, CMC4,
E2F8, LAP3, LRRC46, RHOT2, FBXO22, MTHFD1L, COPS8, CDS1, DCUN1D2, CLDN23, ZBTB7A, CHI3L2, ZNG1A, CMPK1, CCDC97, RMDN2, CDK16, PAM, PPP1R3B, NOL7, CABIN1, DCP1A, WWP2, BNIP3, GTSE1,
LDB1, RIOX2, RAB23, SAFB2, EP400, HEXB, SPRR1B, ABCE1, B3GAT3, RPL37, NFXL1, SKP2, HSD17B6, COL4A2, URB1, DEDD2, SMG1, ZNF576, TRIM69, CD63, GIPC1, RAD50, SPMIP6, XRCC2, SERPINB6,
AFF1, TMEM65, TTK, IL17RB, MFAP4, P4HA2, OTUD6B, FGF22, PRKG2, LMBRD2, MRPS9, NOA1, MEIOC, IPO11, RBM15, C17orf113, CCDC125, CDC26, SPON2, NBPF3, UTP18, KLF3, GTF2F2, GLRA3, TXNRD1,
TRIM39, FOXRED2, RPL24, MARK2, TIAL1, RAB32, HELB, MGMT, AGTPBP1, DNAJB11, RNF224, PRP4K, ZNF155, PPP5D1P, CSNK1G2, PPP1R37, GREB1, PBX1, EPS8L1, MRRF, LMLN, STAG2, SUSD6, ABCC1, SFI1,
FERRY3, TUBG2, STOX2, B4GALT1, TMPRSS11F, DIO3, TIMM13, RGS12, LRP10, OSER1, IKBIP, ITPR1, INTS10, RGS9, DSC2, ALAD, ARF1, TSN, YAE1, TNRC6A, ATG10, POLDIP3, KCTD16, RNF212, CMTR1,
PSMB1, GNA15, LARP1, PLCG2, SYVN1, SLC25A45, GALNT14, WWP1, RNF220, CYB5R5, RAB17, ZNF598, ATP6AP2, RIC8B, APTX, DDX41, AHCY, RSU1, HAGHL, SMC1A, TIMM23, SPSB3, CELSR1, ADAM17, ACTR1B,
RPS29, RCAN1, MAST2, STMP1, ZC3H15, RUNX2, UNC93B1, KCNJ9, CA2, CYRIA, S100A14, ANKRD13D, SLC38A9, CATSPER4, EFNA1, VPS37D, TIPIN, IGFBP4, ADPGK, OGFR, SOX7, GPR157, IL1RAP, PAN2, EEFSEC,
PRMT7, ST3GAL1, PANK3, XPNPEP3, VAV2, TXNDC9, GNAO1, USP6NL, SPRY2, TOB1, PARP14, EPS15L1, SNAPC2, TM7SF3, SULF2, ZNF219, CRTC2, FZD9, BORCS8, LRP6, SATB2, CMSS1, GPAA1, MAN1C1, LHX1,
XYLB, RBBP5, IGF2BP1, PSTPIP1, PAK4, ACTN4, ZGPAT, TTYH3, SUMO2, TNPO2, NPEPPS, KCNJ11, LSAMP, TBC1D25, GPBP1L1, TNFRSF12A, ZBTB20, FTSJ3, ZNF473, ZNF341, UIMC1, ADAM15, CDCA8, NBPF1, CDK1,
EAF2, FAM227B, AMBRA1, CD59, WDFY2, KLF7, STUB1, SRSF3, MOV10, UAP1L1, WDR17, RHOF, CPT1A, PRR16, DNAJC9, ANKRD23, ESYT3, ZSWIM6, STK38L, FAABTP, SYT1, BDH1, KIF20B, XBP1, EXOC2,
IQSEC1, FUBP3, AKR1A1, PPP1R3E, TSEN2, FBXO41, HERC1, SLC38A5, MTDH, TCIRG1, ZNF417, PLK1, BACE2, POFUT1, SMARCA4, MRPL14, LRCH4, MYOG, EOLA2, NTRK2, CNP, YAF2, E4F1, TICRR, SCUBE1,
ABLIM2, CAPN15, MED20, MTARC1, TDRD1, SSR2, PMP22, MBTD1, UBN2, INHA, FIBCD1, ATP13A4, LRRC10B, ZNF891, SLC9D1, CPA4, SHOC2, LRR1, EDRF1, HEXIM2, LEMD3, JAG2, MIX23, FBXO45, DGCR6L,
DNAI1, KDM4C, ZFYVE19, EXT1, ARHGAP45, DHCR7, DHX9, CSDE1, CIRBP, GATM, NAGK, CLIC1, ITGB1BP1, IFNGR1, LCA5L, A2ML1, KDM8, UPF3B, EXOSC1, NSD2, NIPA2, ARHGEF9, TSSC4, SMTNL1, RASAL1,
CORO2B, PPM1M, ANKFY1, ANAPC10, RHOH, FAM110A, ZFP36L1, CHORDC1, TMEM175, SLC31A2, SNX24, POLR1D, MICALL2, TMED10, TMEM121B, TPT1, GFER, MUC12, ARHGDIG, HOMEZ, ARL5A, CKB, SRSF10, SAMD8, PTGR2,
TRUB2, RPP40, ZNF12, FAM43B, DMPK, PRIMPOL, SLC75A1, SPRY4, STX8, CTSB, DUSP13B, ACSS1, MYO5C, CACNA1I, TERT, NDUFB7, EZH2, IKBKG, LZTS2, VPS8, ARHGAP40, FAM193B, HSPA13, INTS15, CRKL,
CBFA2T2, BCL7C, SMIM30, ODF2, ZNF467, CBLL1, ARID1B, TUFT1, PDRG1, KSR1, ERO1A, NINJ1, MISFA, PRPF4, DDX39A, STX16-NPEPL1, SEMA4C, SLC25A35, GPHRA, NPTX2, RCCD1, MALL, SYT7, GLP2R, ONECUT1,
PDSS2, MAN1A2, LRRC59, SYF2, ALDH1B1, PCMT1, SEMA4F, RAB15, NECTIN2, ARMC1, POLG2, SHMT2, TM9SF2, E2F6, APC, POGK, MAPK8IP3, RAPGEF4, ZNF644, RC3H1, SPATA24, PPP1R3D, TSPAN13, ZNF418, DDHD1,
EGF, CRBN, PHTF2, COX5B, CSAD, EPN3, KHNYN, NTPCR, SDHB, SLAIN2, PHF23, LPAR1, CACNB2, SLC5A5, DVL2, PDZD11, ZC3H18, PRDM7, ZNF527, RALGAPA2, GLOD5, BPTF, CACTIN, GCNT1, C6orf136,
PDLIM7, PMS2, MSRB1, COG6, DUSP18, ATXN7L3, P2RY4, EXTL3, PAF1, DNAAF1, RUBCNL, CITED4, TRNAU1AP, ACLY, TIMM17B, CERK, GPER1, DTD2, CRB3, EIF4A3, MGAT3, ARAF, FTO, ITPR3, TCERG1,
RETSAT, CNNM2, FAAH, RTN4, MTF2, NEUROG3, QTMAN, PRCP, MECP2, A4GALT, SEMA3C, PNMT, ZNHIT1, IL7R, ZDHHC22, ELK4, SPAG7, PKP4, DSN1, DDX39B, MFSD1, GPS1, WDR37, SMARCA2, TMEM52,
SSR3, MYH10, TPRN, RACGAP1, RETREG3, LRRC58, ATPAF2, TMCC1, CAMKMT, FIP1L1, PGBD5, EXOSC10, NTAN1, RBP4, RPS19BP1, ZNF77, ASNS, PPHLN1, AXIN2, KCNAB2, NDUFAB1, FEM1A, SRRM1, EEF1A1, PAQR8,
CDK5RAP3, SIKE1, ZNF552, ZNF569, SNX14, ZFTRAF1, CRIP1, SH3YL1, WSB2, CNTLN, CCDC68, UBE2Q1, SHCBP1L, PPP4C, SECISBP2, MCCC2, VPS28, CEP131, AFG2B, U2AF1L4, ASPSCR1, OSGEP, UNG, TMSB4X, RUMY1,
ALG11, TIGD3, ITGAL, INTS3, FOXRED1, JUP, HOXC10, POLA1, CSK, LYLDT1, DTNB, PCLAF, PSMD10, IQCN, FAM25C, ARHGEF37, SBNO2, ZNF512B, PDK2, VPS11, DUS2, DPY19L1, WDR25, SLC8B1, LFNG,
CLUH, AKR7A2, DTX1, FABP3, RNF10, EIF4E1B, PXN, NRDC, SPRING, TBL3, TTC31, FFAR2, FAM20B, ZNF26, CMC2, RTL10, MAGED1, GHRHR, EID2, FOXJ3, SCN4B, MAPK3, MARCHF8, SLC26A1, C15orf40,
PADI4, CLCA2, RAB2B, ABCA7, CDK10, VSIG10, KLF10, PCGF1, ITGAX, VWA7, LIAS, LIPA, CERS5, GLE1, SORL1, NSUN3, DSP, COLQ, USP38, IFT54, ACAN, AHRR, KAZALD1, ZMAT3, AKAP1,
ACBD5, SHC4, KCTD15, TTI2, ENTPD8, NAA16, CLPX, CRYBG3, AKAP5, CYB5R1, RHOB, NDOR1, RGS3, TMEM250, NHERF1, ACAA1, XRCC3, COPS9, CAPN2, CEP95, NKAP, GALNT16, LRRC8B, HNRNPH2, TNFAIP2,
PHF19, OGDH, SHB, INTS11, CD46, RNMT, ITGB1, PLXNB3, RANBP17, APPBP2, ZNF184, MAP3K21, CDON, MRPS30, RND3, IL5, WDR53, SNX22, NET1, EXOSC4, PMAIP1, GOLGA5, GGCX, SACK1G, MASP2,
BCL2L1, ZMAT5, C5AR1, CARD8, MEGF9, DDO, CD164, ZNF687, FHIT, TBCD, NCOA5, ZNF286A, CDKAL1, SCNM1, ATP5MJ, GBA2, SLC2A8, RBM26, RBM47, RESF1, IFITM10, CCDC24, ZBTB35, ANKS1B, IVNS1ABP,
ALDH5A1, HOXC6, PRXL2A, EFCAB14, GLUD1, PHF3, ANKH, DCTPP1, ZDHHC16, TOMM40, PRPF39, RHEB, VDAC3, TEAD2, CCDC9B, RAD21, CNST, VPS33A, ANAPC7, TMEM63B, TMEM53, POT1, DENND4B, FGFRL1, ECH1,
LSM5, SCAND1, ACER3, BSCL2, RAPGEF2, PLCE1, REEP6, UBE2E1, ZCCHC8, B4GALNT3, SLC19A2, SLC6A17, CYTH2, BRI3BP, APLP2, EPC1, BRD10, DTYMK, MFN2, BSG, MRPS23, IARS1, MTFP1, KIF21A, APOBEC1,
ACAP3, ACTMAP, ATG4A, P4HB, ACKR2, DYNLT3, FAF2, SIRT5, TPM1, PIGA, MON2, PEDS1-UBE2V1, CACNA2D4, CNPY2, NUP133, L1CAM, ATP6V0E2, SEC24C, ACOT13, ESRRA, LTBP3, GIGYF2, FOSB, ATG4D, NADK2,
VPS29, SRD5A1, ENTREP3, DGKZ, SERTAD3, CRTC1, GTPBP4, PSMA1, ZBTB14, SLC35F6, MPIG6B, ETNPPL, GPRC5C, NUP42, HBP1, TCEANC, LASP1, CLCN6, DUSP16, ZNF397, KCNH6, PTDSS2, CNOT10, DDX56, MAGOHB,
AFF4, MROH6, PRUNE1, NTHL1, C16orf86, RCOR3, ATAD3B, MTHFD2, PPP1R9A, CPAMD8, CARD19, FOXN2, TMT1A, LAMA3, GCSH, CFAP46, SLC44A4, TOB2, ACSL3, TMEM11, USP9X, DTNA, SAC3D1, PPFIBP2, SDR39U1,
TRIM56, MED6, ITM2C, USHBP1, SELENBP1, KITLG, ATP5F1B, NTF4, WBP1L, CBX8, RAB43, GFI1B, MTMR12, PLXNA3, MVK, PLAAT3, RBIS, TTLL13, NAAA, PKN2, SNRPF, ZNF605, TNFRSF10A, SRGAP2, GLI3,
GFOD2, CRTC3, DCUN1D3, SAMHD1, CERT1, TNPO3, CTDSP1, RPS10-NUDT3, ERCC6, MRS2, PPRC1, RASA3, SFT2D3, SIGMAR1, PRICKLE3, FARP1, CYREN, MAP3K11, TMEM106C, SELENOT, RAD51AP1, AMMECR1L, ANKRD39, BCR, ANXA11,
COQ4, IRF2BP2, IFT122, ESYT1, ARHGAP21, TRIP13, CLDN6, SLC2A4RG, HSPA1L, CEP20, IFT172, VGF, VAMP8, BCAS2, ATR, RSPH3, CALR3, KRTDAP, CLN5, PCTP, TAB3, CTDNEP1, SLC31A1, SGSM2, SRP68,
RNF4, SYCE2, SEL1L, MRPS2, IQGAP1, DSCC1, FAM174B, SETD2, TRAF7, VEGFA, ZNF567, SNX6, KCNC2, OSTF1, GEMIN5, LUC7L3, PHLDB2, CEP128, THBS3, BCL3, MCC, NCAPD2, CASD1, IMPA2, COXFA4
